vitamin metabolic disorder
Homo sapiens, Alliance of Genome Resources disease annotations

An inherited metabolic disorder resulting from a deficiency in vitamin or vitamin cofactor transport or metabolism.

Identifier: DOID:0050718
Parent terms: is a inherited metabolic disorder
Child terms with annotated genes: cerebral folate receptor alpha deficiency (1); vitamin B12 deficiency (14); autoinflammatory syndrome with cytopenia, hyperzincemia, and hypercalprotectinemia (1); craniosynostosis-scoliosis syndrome (1); combined immunodeficiency and megaloblastic anemia with or without hyperhomocysteinemia (1); familial isolated deficiency of vitamin E (1); pyridoxamine 5'-phosphate oxidase deficiency (1); hereditary folate malabsorption (1); glutamate formiminotransferase deficiency (1)
Evidence codes: IEA electronic annotation

Associated genes (1):
- SLC5A6 (solute carrier family 5 member 6): implicated via orthology, IEA based on CG10444 (Dme)

Further genes annotated to more specific terms (22):
- SLC46A1 (solute carrier family 46 member 1)
- CFL1 (cofilin 1)
- CBS (cystathionine beta-synthase)
- TTPA (alpha tocopherol transfer protein)
- MTR (5-methyltetrahydrofolate-homocysteine methyltransferase)
- GPX3 (glutathione peroxidase 3)
- FUT2 (fucosyltransferase 2 (H blood group))
- CBLIF (cobalamin binding intrinsic factor)
- FOLR1 (folate receptor alpha)
- PNPO (pyridoxamine 5'-phosphate oxidase)
- ABCD4 (ATP binding cassette subfamily D member 4)
- DHRS3 (dehydrogenase/reductase 3)
- TCN2 (transcobalamin 2)
- THAP11 (THAP domain containing 11)
- MTHFD1 (methylenetetrahydrofolate dehydrogenase, cyclohydrolase and formyltetrahydrofolate synthetase 1)
- PRDX1 (peroxiredoxin 1)
- MMACHC (metabolism of cobalamin associated C)
- FTCD (formimidoyltransferase cyclodeaminase)
- CALR (calreticulin)
- CD40LG (CD40 ligand)
- PSTPIP1 (proline-serine-threonine phosphatase interacting protein 1)
- PON1 (paraoxonase 1)
